Organism: Homo sapiens
Source: Enrichr library Rummagene signatures
Set type: gene sets mined from supplementary tables of open-access papers
Resource: https://rummagene.com/

Labelled up (152):
ABL2, ADAMTS4, ADAMTS9, ANGPTL4, AQP9, ARID5A, ARL4C, BAMBI, BATF3, BCL3, BMP2, C5AR1, CCDC71L, CCL2, CD300LB, CD93, CEBPB, CEMIP2, CHSY1, CLCF1, CLEC4E, CREM, CSF3, CSRNP1, CXCL1,
CXCL2, CXCL3, CYTIP, DLC1, DNAJA4, DUSP5, ELL2, ENC1, ETS2, FAM124A, FAS, FCGR2A, FNDC4, FOSL1, FOSL2, FPR1, GADD45A, GPR176, GPR183, GPR84, GPRC5A, GRHL1, HAS3, HIF1A, HIVEP2,
HK2, HRH2, IER3, IL1RN, IL20, IL36R, IL6, INHBA, ITPKC, ITPRIP, KLF6, KRT33A, LILRA1, LILRA2, LILRA3, LILRA4, LILRA6, LILRB1, LILRB2, LILRB5, LMCD1, LRG1, MAFF, MAP2K3, MAP3K8,
MEFV, MFSD2A, MSC, MT1X, MT2A, MTHFD2, MYO1G, NEDD9, NLRC4, NNMT, NOCT, NOP16, NPPB, NR4A3, OSCAR, OSM, PENK, PFKFB3, PIM1, PLAGL2, PLAUR, PLK3, PNP, PRDM1, PTGES,
PTPN1, RCAN1, RGS16, RNASE2, RNASE3, RND1, RND3, RNF122, RNF149, RTL3, RUNX1, S100A9, SBNO2, SDS, SERPINA1, SERPINB8, SERPINE1, SERPINE2, SIGLEC10, SIGLEC11, SIGLEC16, SLA, SLC16A10, SLC16A6, SLC19A2,
SLC20A1, SLC2A14, SLC2A3, SLC39A14, SLC7A5, SNAI1, SPRED3, SRGN, STEAP1, STEAP1B, STX11, SYN1, SYTL3, TEAD4, THBD, THBS1, THEMIS2, TLNRD1, TNFRSF11B, TNFRSF12A, TREM1, TRIB1, UBASH3B, UGCG, UPP1,
VMP1, XIRP1

Gene set: PMC8604334-pone.0260119.s005.xlsx-jVenn OriginalListsUP-TEsL Up ROM Up
Study: PMC8604334
